# amylo-alpha-1,6-glucosidase activity

Organism: Dictyostelium discoideum
Source: Gene Ontology annotations
Aspect: molecular function
Evidence codes: IBA biological aspect of ancestor; IEA electronic annotation

Catalysis of the hydrolysis of (1->6)-alpha-D-glucosidic branch linkages in glycogen phosphorylase limit dextrin. Limit dextrin is the highly branched core that remains after exhaustive treatment of glycogen with glycogen phosphorylase. It is formed because these enzymes cannot hydrolyze the (1->6) glycosidic linkages present.

Genes annotated directly (1):
- agl (glycogen debranching enzyme): enables, IEA; IBA

Identifier: GO:0004135
Synonyms: amylo-1,6-glucosidase activity
Parent terms: is a alpha-glucosidase activity
